Organism: Caenorhabditis elegans
Source: WormEnrichr library RNAi Phenotypes WormBase 2018
Set type: genes associated with a phenotype

Genes (13):
- cut-6 (Cuticlin-6)
- bec-1 (Beclin homolog)
- npr-14 (G-protein coupled receptors family 1 profile domain-containing protein)
- nhr-23 (Nuclear hormone receptor family member nhr-23)
- fkb-3 (peptidylprolyl isomerase)
- nhr-25 (Nuclear hormone receptor family member nhr-25)
- nhr-41 (Nuclear Hormone Receptor family;Nuclear hormone receptor E75;Nuclear receptor)
- let-70 (Ubiquitin-conjugating enzyme E2 2)
- nhr-85 (Nuclear hormone receptor family member nhr-85)
- unc-51 (Serine/threonine-protein kinase unc-51)
- lgg-1 (Protein lgg-1)
- atg-7 (Ubiquitin-like modifier-activating enzyme ATG7)
- atg-18 (Autophagy-related protein 18)

Gene list: dauer development variant WBPhenotype:0000308
